Organism: Mus musculus
Source: miEAA, GO Annotations indirect mature

microRNAs (18):
mmu-miR-362-5p, mmu-miR-466f-3p, mmu-miR-669c-3p, mmu-miR-29b-3p, mmu-miR-466q, mmu-miR-329-3p, mmu-miR-125b-5p, mmu-miR-344-3p, mmu-miR-495-3p, mmu-miR-709, mmu-miR-362-3p, mmu-miR-669f-3p, mmu-miR-466m-3p, mmu-miR-467f, mmu-miR-466o-3p, mmu-miR-205-5p, mmu-miR-155-5p, mmu-miR-1192

microRNA set: positive regulation of mitochondrial outer membrane permeabilization involved in apoptotic signaling pathway (GO:1901030)
